Organism: Homo sapiens
Source: miEAA, miRPathDB GO Biological process mature

microRNAs (21):
hsa-miR-106b-3p, hsa-miR-138-5p, hsa-miR-145-5p, hsa-miR-146a-5p, hsa-miR-18a-5p, hsa-miR-18b-5p, hsa-miR-199a-3p, hsa-miR-199a-5p, hsa-miR-19a-3p, hsa-miR-200a-3p, hsa-miR-200c-3p, hsa-miR-205-5p, hsa-miR-206, hsa-miR-22-3p, hsa-miR-424-5p, hsa-miR-429, hsa-miR-494-3p, hsa-miR-503-5p, hsa-miR-576-3p, hsa-miR-6875-5p, hsa-miR-9-5p

microRNA set: mammary gland lobule development
